Organism: Homo sapiens
Source: CellMarker 2.0
Tissue: Skin
Condition: normal

Marker genes (1):
- MPZ (myelin protein zero): experiment (PMID 32494013)

Cell type: Schwann cell precursor cell, Skin
Papers: Hair-bearing human skin generated entirely from pluripotent stem cells. Nature 2020 (PMID 32494013)
